Organism: Mus musculus
Source: miEAA, miRWalk Pathways mature

microRNAs (57):
mmu-let-7b-5p, mmu-miR-101a-3p, mmu-mir-10a, mmu-miR-10a-5p, mmu-miR-122-5p, mmu-miR-124-3p, mmu-miR-125b-5p, mmu-mir-132, mmu-miR-132-3p, mmu-miR-133a-3p, mmu-miR-135a-5p, mmu-mir-137, mmu-miR-140-5p, mmu-miR-145a-5p, mmu-miR-146a-5p, mmu-miR-149-5p, mmu-miR-150-5p, mmu-miR-15a-5p, mmu-miR-16-5p, mmu-miR-17-5p, mmu-miR-181a-5p, mmu-miR-181b-5p, mmu-miR-190a-5p, mmu-miR-19b-3p, mmu-miR-1a-3p,
mmu-miR-204-5p, mmu-miR-205-5p, mmu-miR-206-3p, mmu-miR-20b-5p, mmu-miR-211-5p, mmu-miR-212-3p, mmu-miR-217-5p, mmu-miR-218-5p, mmu-miR-219a-5p, mmu-miR-223-3p, mmu-miR-23a-3p, mmu-miR-24-3p, mmu-miR-26a-5p, mmu-miR-27b-3p, mmu-miR-2861, mmu-miR-297a-5p, mmu-miR-29a-3p, mmu-miR-29b-3p, mmu-miR-30c-5p, mmu-miR-30e-5p, mmu-miR-320-3p, mmu-miR-324-3p, mmu-miR-338-3p, mmu-miR-340-5p, mmu-miR-34c-5p,
mmu-miR-362-5p, mmu-miR-425-5p, mmu-miR-709, mmu-miR-758-3p, mmu-miR-7b-5p, mmu-miR-9-5p, mmu-miR-93-5p

microRNA set: WP1270 Endochondral Ossification
